# RpoS iModulon

Organism: Escherichia coli K-12 MG1655
Source: iModulonDB, dataset precise815
Method: independent component analysis of an RNA expression compendium
Expression variance explained: 5.18%

Member genes:
- ldcC (b0186): lysine decarboxylase 2 [Amino acid transport and metabolism]
- rclA (b0304): putative pyridine nucleotide-disulfide oxidoreductase RclA [Energy production and conversion]
- yahK (b0325): aldehyde reductase, NADPH-dependent [Function unknown]
- yahO (b0329): DUF1471 domain-containing protein YahO [Function unknown]
- psiF (b0384): PsiF family protein [Function unknown]
- yajO (b0419): 1-deoxyxylulose-5-phosphate synthase YajO [Energy production and conversion]
- ybaY (b0453): PF09619 family lipoprotein YbaY [Function unknown]
- ybaA (b0456): DUF1428 domain-containing protein YbaA [Function unknown]
- ybdK (b0581): carboxylate-amine ligase [Nucleotide transport and metabolism]
- ybeL (b0643): DUF1451 domain-containing protein YbeL [Translation, ribosomal structure and biogenesis]
- ybgA (b0707): DUF1722 domain-containing protein YbgA [Function unknown]
- ybgS (b0753): PF13985 family protein YbgS [Function unknown]
- ybhB (b0773): putative kinase inhibitor [Function unknown]
- ybhN (b0788): conserved inner membrane protein YbhN [Function unknown]
- clsB (b0789): cardiolipin synthase B [Lipid transport and metabolism]
- ybhP (b0790): endonuclease/exonuclease/phosphatase domain-containing protein YbhP [Replication, recombination and repair]
- ybiI (b0803): zinc finger domain-containing protein YbiI [Signal transduction mechanisms]
- mcbA (b0806): DUF1471 domain-containing protein McbA [Function unknown]
- ybiO (b0808): moderate conductance mechanosensitive channel [Cell wall/membrane/envelope biogenesis]
- dps (b0812): stationary phase nucleoid protein that sequesters iron and protects DNA from damage [Inorganic ion transport and metabolism]
- yliI (b0837): aldose sugar dehydrogenase YliI [Carbohydrate transport and metabolism]
- ybjP (b0865): DUF3828 domain-containing lipoprotein YbjP [Cell wall/membrane/envelope biogenesis]
- poxB (b0871): pyruvate oxidase [Energy production and conversion]
- ycaC (b0897): putative hydrolase [Secondary metabolites biosynthesis, transport, and catabolism]
- ycaP (b0906): DUF421 domain-containing protein YcaP [Function unknown]
- yccJ (b1003): PF13993 family protein YccJ [Function unknown]
- wrbA (b1004): NAD(P)H:quinone oxidoreductase [Function unknown]
- msyB (b1051): acidic protein that suppresses heat sensitivity of a secY mutant [Function unknown]
- ycgB (b1188): PF04293 family protein YcgB [Function unknown]
- ymgE (b1195): PF04226 family protein YmgE [Function unknown]
- treA (b1197): periplasmic trehalase [Carbohydrate transport and metabolism]
- chaB (b1217): putative cation transport regulator ChaB [Transcription]
- yciF (b1258): DUF892 domain-containing protein YciF [Function unknown]
- yciG (b1259): protein YciG
- pdeR (b1285): cyclic di-GMP phosphodiesterase PdeR [Signal transduction mechanisms]
- dgcM (b1341): diguanylate cyclase DgcM [Signal transduction mechanisms]
- ynaL (b4743): protein YnaL
- ydcK (b1428): putative enzyme YdcK [Function unknown]
- ydcS (b1440): putative ABC transporter periplasmic binding protein/polyhydroxybutyrate synthase [Inorganic ion transport and metabolism]
- curA (b1449): NADPH-dependent curcumin/dihydrocurcumin reductase [Function unknown]
- mcbR (b1450): DNA-binding transcriptional dual regulator McbR [Transcription]
- yncG (b1454): putative glutathione S-transferase YncG [Post-translational modification, protein turnover,and chaperones]
- adhP (b1478): ethanol dehydrogenase/alcohol dehydrogenase [Energy production and conversion]
- sra (b1480): 30S ribosomal subunit protein S22 [Translation, ribosomal structure and biogenesis]
- osmC (b1482): osmotically inducible peroxiredoxin [Post-translational modification, protein turnover,and chaperones]
- tam (b1519): trans-aconitate 2-methyltransferase [Translation, ribosomal structure and biogenesis]
- ydeI (b1536): BOF family protein YdeI [Function unknown]
- sodC (b1646): superoxide dismutase (Cu-Zn) [Inorganic ion transport and metabolism]
- ydhS (b1668): FAD/NAD(P) binding domain-containing protein YdhS [Function unknown]
- ldtE (b1678): L,D-transpeptidase LdtE [Cell wall/membrane/envelope biogenesis]
- ydiZ (b1724): protein YdiZ [Function unknown]
- yniA (b1725): putative kinase YniA [Carbohydrate transport and metabolism]
- katE (b1732): catalase II [Inorganic ion transport and metabolism]
- osmE (b1739): osmotically-inducible lipoprotein OsmE [Cell wall/membrane/envelope biogenesis]
- yeaG (b1783): protein kinase YeaG [Signal transduction mechanisms]
- yeaH (b1784): DUF444 domain-containing protein YeaH [Function unknown]
- yeaQ (b1795): PF04226 family protein YeaQ [Function unknown]
- yebV (b1836): protein YebV [Function unknown]
- yebF (b1847): secreted protein YebF [Function unknown]
- otsA (b1896): trehalose-6-phosphate synthase [Carbohydrate transport and metabolism]
- otsB (b1897): trehalose-6-phosphate phosphatase [Carbohydrate transport and metabolism]
- amyA (b1927): alpha-amylase [Carbohydrate transport and metabolism]
- yodD (b1953): stress-induced protein [Function unknown]
- yedP (b1955): putative mannosyl-3-phosphoglycerate phosphatase [Function unknown]
- hchA (b1967): protein/nucleic acid deglycase 1 [Translation, ribosomal structure and biogenesis]
- yegP (b2080): DUF1508 domain-containing protein YegP [Function unknown]
- yegS (b2086): lipid kinase [Nucleotide transport and metabolism]
- fbaB (b2097): fructose-bisphosphate aldolase class I [Nucleotide transport and metabolism]
- yehE (b2112): DUF2574 domain-containing protein YehE [Function unknown]
- mlrA (b2127): DNA-binding transcriptional activator MlrA [Transcription]
- yehW (b2128): glycine betaine ABC transporter membrane subunit YehW [Inorganic ion transport and metabolism]
- yehX (b2129): glycine betaine ABC transporter ATP binding subunit YehX [Inorganic ion transport and metabolism]
- yehY (b2130): glycine betaine ABC transporter membrane subunit YehY [Inorganic ion transport and metabolism]
- osmF (b2131): glycine betaine ABC transporter periplasmic binding protein OsmF [Cell wall/membrane/envelope biogenesis]
- yohC (b2135): putative inner membrane protein [Function unknown]
- yohF (b2137): putative oxidoreductase with NAD(P)-binding Rossmann-fold domain [Lipid transport and metabolism]
- elaB (b2266): tail anchored inner membrane protein [Function unknown]
- yfcG (b2302): disulfide reductase [Post-translational modification, protein turnover,and chaperones]
- yfdC (b2347): inner membrane protein YfdC [Inorganic ion transport and metabolism]
- talA (b2464): transaldolase A [Nucleotide transport and metabolism]
- tktB (b2465): transketolase 2 [Carbohydrate transport and metabolism]
- yphA (b2543): putative inner membrane protein [Function unknown]
- yfiL (b2602): DUF2799 domain-containing lipoprotein YfiL [Function unknown]
- csiD (b2659): PF08943 family protein CsiD [Energy production and conversion]
- lhgO (b2660): L-2-hydroxyglutarate oxidase [Energy production and conversion]
- gabD (b2661): NADP(+)-dependent succinate-semialdehyde dehydrogenase [Energy production and conversion]
- gabT (b2662): 4-aminobutyrate aminotransferase GabT [Amino acid transport and metabolism]
- gabP (b2663): 4-aminobutyrate:H(+) symporter [Amino acid transport and metabolism]
- kbp (b2665): K(+) binding protein [Function unknown]
- ygaM (b2672): DUF883 domain-containing protein YgaM [Function unknown]
- ygdI (b2809): DUF903 domain-containing lipoprotein YgdI [Cell wall/membrane/envelope biogenesis]
- yghX (b4658): putative hydrolase fragment [Secondary metabolites biosynthesis, transport, and catabolism]
- yghA (b3003): NADP(+)-dependent aldehyde reductase [Lipid transport and metabolism]
- dkgA (b3012): methylglyoxal reductase DkgA [Function unknown]
- ygiW (b3024): BOF family protein YgiW [Function unknown]
- patA (b3073): putrescine aminotransferase [Coenzyme transport and metabolism]
- yqjC (b3097): DUF1090 domain-containing protein YqjC [Function unknown]
- yqjD (b3098): ribosome- and membrane-associated DUF883 domain-containing protein YqjD [Function unknown]
- yqjE (b3099): conserved inner membrane protein YqjE [Function unknown]
- yqjK (b3100): conserved protein YqjK [Function unknown]
- yqjG (b3102): glutathionyl-hydroquinone reductase YqjG [Post-translational modification, protein turnover,and chaperones]
- yhbO (b3153): protein/nucleic acid deglycase 2 [Function unknown]
- yhcO (b3239): putative barnase inhibitor [Transcription]
- yhdW (b3268): putative ABC transporter periplasmic binding protein YhdW
- bfr (b3336): bacterioferritin [Inorganic ion transport and metabolism]
- fic (b3361): putative adenosine monophosphate--protein transferase Fic [Cell cycle control, cell division, chromosome partitioning]
- yhfG (b3362): DUF2559 domain-containing protein YhfG [Function unknown]
- ggt (b3447): glutathione hydrolase proenzyme [Cell wall/membrane/envelope biogenesis]
- yhjG (b3524): AsmA family protein YhjG [Cell wall/membrane/envelope biogenesis]
- yhjY (b3548): conserved protein YhjY [Cell motility]
- yiaG (b3555): putative DNA-binding transcriptional regulator YiaG [Transcription]
- aldB (b3588): aldehyde dehydrogenase B [Energy production and conversion]
- ysgA (b3830): putative dienelactone hydrolase [Secondary metabolites biosynthesis, transport, and catabolism]
- yjdN (b4107): conserved protein YjdN [Function unknown]
- yjdI (b4126): PF06902 family protein YjdI [Function unknown]
- yjdJ (b4127): putative N-acetyltransferase YjdJ [Function unknown]
- ecnB (b4411): bacteriolytic entericidin B lipoprotein [Function unknown]
- blc (b4149): outer membrane lipoprotein Blc [Cell wall/membrane/envelope biogenesis]
- yjfI (b4181): conserved protein YjfI [Function unknown]
- yjfJ (b4182): putative transcriptional regulator effector protein [Transcription]
- aidB (b4187): putative acyl-CoA dehydrogenase AidB [Lipid transport and metabolism]
- yjgH (b4248): RutC family protein YjgH [Translation, ribosomal structure and biogenesis]
- ahr (b4269): aldehyde reductase, NADPH-dependent [Energy production and conversion]
- osmY (b4376): periplasmic chaperone OsmY [Function unknown]
- ytjA (b4568): DUF1328 domain-containing protein YtjA [Function unknown]

Regulator: RpoS
Category: Stringent Response
Overlap with the known regulon: precision 34%, recall 16%
